NKX2-2 (NK2 homeobox 2)
Homo sapiens, ChEA3 tissue library, pancreas

Content: genes co-expressed with the factor in samples of this tissue

Co-expressed genes (300):
INSM1, NEURL1, NEUROD1, RUNDC3A, QDPR, CMTM8, STMN2, KCNH2, SLC29A4, DMRTC1B, ISL1, KCNJ11, SLC22A17, RNF130, NKX6-1, MAFB, SYT7, MAN1C1, BEX1, TOLLIP, PRRT3, TCEAL3, CELF3, SLC8A2, BEX4,
PTPRN2, CD200, PTPRN, C18orf32, MAPRE3, CFC1, ELAVL4, NPM2, APLP1, SNCB, CRYGD, VPS37A, SLC25A4, SHISAL2B, INS-IGF2, MAPK8IP2, BEX2, C14orf132, SST, CEP15, PABIR1, MAFA, HOPX, NR0B1, SMPD1,
GNG7, ATP2A3, RAP1GAP2, UBE2QL1, PTP4A3, FAM174A, SMDT1, RTBDN, CRMP1, FAM222A, SPCS1, GNAO1, PKIB, CNRIP1, CNIH2, INS, RAB3A, KCNK16, CAMK2B, SPTBN4, MAST1, TAGLN3, SEC11C, PAX6, MAP6,
FOXA2, KRT222, CDIP1, PPP1R1A, CDK5R2, SAYSD1, STBD1, HSD17B14, RIPPLY2, SIX2, RNF146, NMRK1, TMEM63C, OLFM2, NDN, NKAPL, NUPR2, JAKMIP1, ALKBH7, MAGEH1, PELI3, SLC12A5, MYT1, TCEAL2, RASD1,
NUDT9, INA, SEZ6L2, ZNF706, MEIS2, KCNMB2, CDH22, RIC3, MLXIPL, CALY, WFS1, CFAP36, GRM4, CCDC107, WNT4, ARLN, EMC10, NAA20, ANKRD65, CRH, ATP6V0E2, HSD11B1L, DUSP26, BTG3, BEX5,
ST6GALNAC5, APH1B, SVIP, TERF2IP, IRX2, UCHL1, TMEM176B, EGR4, RPH3AL, SCRT1, ZSCAN18, SCG3, KCNK3, RTN1, ABCC8, RP11-111F5.5, PIGP, PCP4, TUSC3, ATP6V1G1, HPCA, GDAP1L1, FANCF, RABAC1, PRRG2,
SCGN, GNG4, FFAR1, TMEM196, SEC61B, BAIAP3, SSR4, CIMIP6, DCTN3, PSD, LDLRAP1, PIPOX, PLPP5, TCEAL1, PGBD5, TTR, ZNF428, GSTA4, TPD52, LYRM9, PDX1, TMEM176A, CD99, RP11-195F19.5, CIROZ,
ZBED11, HADH, ODAD3, PPFIA3, ACYP2, EIF1B, CHST8, FAM229B, MTERF2, FAM174B, REEP2, TMEM179, DIP2C, EID1, ATP5F1E, RASA4, DGCR6, IGLL1, GABARAP, TSPAN2, DEMA1, MEAF6, RPS19BP1, CYB5D2, OR7E28P,
RXFP3, ETFDH, CRYBA2, IER3IP1, CRB3, FSCN3, ERP29, SMIM29, NBDY, ACTL6B, TCEAL7, TBCC, COA5, CYYR1, SNAP25, CPLX2, MAPK8IP1, QPCT, ZCCHC18, RP11-758I14.3, HMGN3, TMEM17, COX7A2L, SURF1, CRELD1,
STX1A, SCGB2A1, NDUFA5, SPINK2, EPHX2, TSHZ1, ZFAND2B, RPL15, KRT10, PEBP1, RP11-385J1.3, OCIAD1, PGRMC2, ZNF204P, ADCYAP1, COX17, CERK, TMEM59, CUTA, SURF2, C1QL1, CCDC110, TCEAL6, GLT8D2, NDUFB4,
RGS9, TMBIM4, TTC32, SMIM11, TOMM7, NCALD, PLAGL1, SMCO4, LGI3, AC241585.1, NAP1L5, MRPL34, CISD3, OLIG3, NDFIP1, GALNT8, C11orf71, TSPAN7, MNX1, AMACR, NECAB1, RP11-864N7.2, MRFAP1, SMIM19, A1BG,
PCSK1N, ABHD14A, PEX39, INSYN1, KIF5C, TRIQK, VKORC1, LRPAP1, GAD2, FBXL16, TMED6, ATP6V0E1, MTUS2, MICU3, AC009014.3, SH3YL1, OTULINL, BARHL1, C19orf73, RNF7, THAP7, CCDC184, TCERG1L, LIN7B, SYNE4
